positive regulation of collagen catabolic process
Macaca mulatta, Gene Ontology annotations

Any process that activates or increases the frequency, rate or extent of collagen catabolism. Collagen catabolism is the proteolytic chemical reactions and pathways resulting in the breakdown of collagen in the extracellular matrix.

Identifier: GO:0120158
Synonyms: positive regulation of collagen breakdown; positive regulation of collagen catabolism; positive regulation of collagen degradation; up regulation of collagen catabolic process; up-regulation of collagen catabolic process; upregulation of collagen catabolic process
Parent terms: is a positive regulation of catabolic process; is a regulation of collagen catabolic process; is a positive regulation of collagen metabolic process
Regulates: positively regulates collagen catabolic process
Aspect: biological process
Evidence codes: IEA electronic annotation

Genes annotated directly (1):
- VSIR (V-set immunoregulatory receptor): involved in, IEA
